Organism: Mus musculus
Source: Gene Ontology annotations
Aspect: biological process
Evidence codes: IDA direct assay; IMP mutant phenotype; ISO sequence orthology

Genes annotated directly (5):
- Cnot7 (CCR4-NOT transcription complex, subunit 7): involved in, ISO
- Gusb (glucuronidase, beta): acts upstream of or within, IMP (occurs in growth plate cartilage chondrocyte) PMID:19375967
- Il22 (interleukin 22): acts upstream of or within, IDA PMID:12700595
- Il22ra2 (interleukin 22 receptor, alpha 2): acts upstream of or within, IDA PMID:12700595
- Socs1 (suppressor of cytokine signaling 1): acts upstream of or within, IMP PMID:21606371

Further genes annotated to more specific terms (34):
Arl2bp, Cav1, Cntf, Csf1r, Ctf1, Erbb4, Fgfr3, Fyn, Ggnbp2, Hes1, Hpx, Ifng, Ift54, Il12a, Il13, Il13ra1, Il18, Il2, Il21, Il31ra, Il4, Il4ra, Isl1, Jak2, Kit,
Lck, Osm, Parp14, Parp9, Pecam1, Pibf1, Ptpn2, Tnfrsf18, Tnfsf18

GO term: regulation of tyrosine phosphorylation of STAT protein
Any process that modulates the frequency, rate or extent of the introduction of a phosphate group to a tyrosine residue of a STAT (Signal Transducer and Activator of Transcription) protein.
Identifier: GO:0042509
Parent terms: is a regulation of peptidyl-tyrosine phosphorylation
Regulates: regulates tyrosine phosphorylation of STAT protein
Child terms with annotated genes: positive regulation of tyrosine phosphorylation of STAT protein (30); negative regulation of tyrosine phosphorylation of STAT protein (7)
